# Hemoglobin C disease

Organism: Homo sapiens
Source: Enrichr library Rare Diseases GeneRIF ARCHS4 Predictions
Set type: genes associated with a disease
Resource: https://www.ncbi.nlm.nih.gov/gene/about-generif

Genes (200):
A1CF, A2M, ABCB4, ABCC2, ABCC6, ABCG5, ABCG8, ACAA1, ACSM2A, ACSM2B, ACSM5, ACSS3, ADH1A, ADH6, AFM, AGFG2, AGT, AGXT, AHSG, AKR1C4, ALB, ALDH4A1, AMBP, AMDHD1, ANG,
ANGPTL3, APOA2, APOA5, APOB, APOC1, APOC2, APOC3, APOC4-APOC2, APOH, APOM, ARAP1, ARG1, ASGR1, ASGR2, BAAT, BCL2L1, BCL6, BHMT2, BPIFB2, C1RL, C2, C2orf72, C3, C4A, C4B,
C4BPA, C4B_2, C5, C6, C8A, C8B, CFB, CFHR5, CFI, CHST15, CIDEB, COL27A1, CP, CPB2, CPPED1, CRYAA, CTDSP1, CYP2C8, CYP2C9, CYP2D6, CYP4A11, CYP4F3, CYP8B1, DHRS2, DPYS,
DUSP9, ENTPD5, F10, F11, F13B, F2, F5, F7, F9, FAXDC2, FGA, FGB, FGG, FGL1, FMO5, FTCD, G6PC1, GCKR, GJB1, GK, GLYCTK, GPC3, GRAP2, GYS2, H6PD,
HAL, HAO1, HBA1, HBA2, HGD, HGFAC, HLF, HNF4A, HNMT, HP, HPD, HPN, HPR, HPX, HRG, HSD17B6, HYAL1, IGF2, IGF2R, IGFBP1, INHBC, ITIH1, ITIH2, ITIH3, ITIH4,
KHNYN, KNG1, LRG1, MAN1A1, MASP2, MAT1A, MATN3, MBL2, MBNL3, MIMS2, MLXIPL, MST1, MST1P2, MTND4P20, NCOA4, NR0B2, ORM1, ORM2, PAH, PCSK6, PHKA2, PIPOX, PKLR, PLG, PON1,
POR, PROC, PRODH2, PROS1, RBP4, RBP5, RELN, RP11-404G16.2, RP11-903H12.5, RP4-608O15.3, RP5-966M1.6, RPS6KA3, SAA4, SARDH, SEC16B, SEMA4G, SERPINA1, SERPINA11, SERPINA3, SERPINA4, SERPINA5, SERPINA7, SERPINC1, SERPIND1, SERPINF1,
SERPINF2, SLC13A5, SLC22A1, SLC22A7, SLC2A2, SLC38A3, SLCO1B1, SMLR1, SNTB1, ST6GAL1, STK40, STXBP2, TF, TFR2, TGOLN2, TM4SF5, TMBIM1, TMEM140, TMPRSS6, UGT1A4, UGT2B10, UGT2B27P, UGT2B4, UGT2B7, VTN
